# hsa-miR-491-5p

Organism: Homo sapiens
Source: ENCORI (starBase), predicted sites supported by Argonaute CLIP-seq

Targets (1802):
AAK1, ABCF3, ABHD2, ABHD4, ABL2, AC002996.1, AC007192.1, AC008695.1, AC011511.1, AC011511.4, AC012184.2, AC012213.5, AC026954.2, AC048338.1, AC048338.2, AC068831.6, AC068946.2, AC087721.2, AC092143.1, AC093525.2, AC104581.2, AC106886.5, AC132217.2, AC139530.2, AC231657.3,
AC244197.3, ACAP2, ACBD3, ACHE, ACP1, ACTB, ACTMAP, ACTN4, ACTR1A, ACTR1B, ACVR1B, ACVRL1, ADAM17, ADAM19, ADAM23, ADAMTS19, ADAMTSL1, ADAP1, ADARB1, ADCY9, ADD1, ADGRL1, ADGRL3, ADISSP, ADM,
ADM2, ADNP2, AEN, AGAP3, AGFG2, AGO1, AGPS, AGRN, AHCY, AK1, AKAP1, AKAP10, AKAP11, AKT1S1, AKT2, AL049629.2, AL157935.2, AL353671.1, AL391628.1, AL445524.2, AL591806.2, AL691442.1, ALDH18A1, ALDH2, ALDH3A2,
ALG12, ALPK3, ALPP, AMD1, AMFR, AMOTL2, AMPD3, ANAPC13, ANGEL1, ANGPT2, ANKH, ANKRD13B, ANKRD17, ANKRD52, ANO10, ANXA5, AP000944.5, AP001931.2, AP002990.1, AP1M1, AP2A1, AP2B1, AP2M1, AP3D1, APAF1,
APC2, APH1A, APLP2, APOE, APOL6, AQP3, ARAF, ARF1, ARF3, ARFGAP1, ARFGAP2, ARFRP1, ARHGAP1, ARHGAP19, ARHGAP23, ARHGAP29, ARHGAP35, ARHGDIB, ARHGEF1, ARHGEF11, ARHGEF12, ARHGEF17, ARHGEF2, ARID1A, ARID2,
ARID3A, ARID3B, ARIH2, ARK2C, ARK2N, ARL13B, ARL14EP, ARL2BP, ARL5B, ARNT2, ARPP19, ASB1, ASB13, ASH1L, ASH2L, ATAD2B, ATF5, ATF7, ATF7IP, ATG16L1, ATG9A, ATN1, ATOSB, ATOX1, ATP11A,
ATP11B, ATP11C, ATP13A3, ATP1A3, ATP2A2, ATP5MF, ATP6V0A1, ATP6V0C, ATP6V1C1, ATP7B, ATP9A, ATXN1, ATXN1L, ATXN2L, ATXN7L3, AUNIP, AXL, B4GALT1, B4GALT3, B4GALT5, BAHCC1, BAP1, BAX, BAZ1B, BAZ2A,
BBX, BCAM, BCAT1, BCL2L1, BCL2L11, BCL2L2, BCL2L2-PABPN1, BCL7A, BCL9L, BCORL1, BET1L, BGN, BHLHE40, BHLHE41, BICD1, BICRA, BLTP3A, BMF, BMP1, BMP2, BRD4, BRK1, BRPF1, BRPF3, BRWD1,
BSDC1, BTBD2, BTBD3, BTG2, C11orf68, C12orf43, C19orf12, C19orf47, C1orf159, C1QTNF5, C2CD2L, C2orf42, C3orf52, C4orf46, C5orf15, C5orf22, C6orf89, CABLES1, CABP1, CACFD1, CACUL1, CALM1, CALM3, CALR, CAMK2N1,
CAMK2N2, CAMKK1, CAMTA2, CANT1, CAPN1, CAPN15, CAPZA2, CARD10, CARD8, CARM1, CASC3, CASD1, CASP3, CASQ2, CASZ1, CAVIN1, CBL, CBLN2, CBX5, CBX6, CCDC117, CCDC85C, CCL22, CCND2, CD151,
CD276, CD2BP2, CD34, CD4, CD44, CD59, CD99L2, CDC25B, CDC34, CDC42EP1, CDC42EP2, CDC42EP4, CDCA4, CDCP1, CDH5, CDIP1, CDIPT, CDK10, CDK11A, CDK16, CDK18, CDK19, CDK2AP2, CDK5R1, CDK6,
CDK9, CDKN1A, CDKN2A, CDR2L, CDS2, CDYL2, CEBPA, CELF4, CELSR2, CEND1, CENPB, CENPL, CEP170B, CERK, CERS5, CERS6, CFL1, CFL2, CHAC1, CHAF1A, CHCHD2, CHD3, CHD4, CHPF, CHST14,
CHST3, CHURC1, CIRBP, CITED2, CKAP4, CKAP5, CLCF1, CLDN11, CLDN5, CLIP3, CLPTM1L, CLSTN3, CLUH, CMIP, CMTM4, CNIH4, CNN2, CNOT12, CNPY4, COA4, COASY, COL4A2, COL5A1, COL6A1, COL7A1,
COPA, COPS8, COPZ1, COQ7, COQ8A, COTL1, COX6B1, COX8A, CPSF2, CPSF7, CPT1A, CPTP, CREB1, CREB3L1, CREB3L2, CREB5, CRKL, CRMP1, CRTC1, CRTC3, CRY2, CS, CSF3, CSNK1E, CSNK1G1,
CSRNP2, CSRP1, CST3, CSTF1, CSTF2T, CTDSP1, CTDSP2, CTNNA1, CTNNBIP1, CTNND1, CTRB1, CTSD, CTXN1, CUX1, CYB561A3, CYB5B, CYB5R3, CYP26B1, CYTH3, DAB2IP, DACT3, DAG1, DAPK3, DAZAP2, DBNL,
DCAF11, DCAF15, DCAF7, DCAKD, DCP1A, DCTN1, DDAH1, DDB1, DDHD1, DDX17, DDX19A, DDX49, DDX6, DENND5B, DERL1, DEXI, DGCR2, DHCR24, DHRS3, DIABLO, DIAPH1, DIAPH3, DICER1, DIP2B, DIPK2A,
DIRAS1, DIRAS2, DLX1, DLX3, DMPK, DMWD, DNAAF9, DNAJB1, DNAJB12, DNAJB5, DNAJC11, DNAJC13, DOC2A, DOCK5, DOK4, DOT1L, DPF2, DPM2, DPP9, DPYSL2, DPYSL4, DPYSL5, DST, DUSP3, DVL1,
DVL3, DYNC1LI2, DYNLRB1, DYRK1A, DYRK1B, DYRK2, DYSF, E2F1, E2F4, E2F7, ECE1, ECEL1, ECH1, EDC3, EDEM1, EEF1B2, EEF1G, EEFSEC, EEIG1, EEPD1, EFCAB14, EFHD2, EFNA3, EFNB1, EGFL7,
EGFR, EGLN1, EGR1, EHD2, EIF1AD, EIF2AK1, EIF4A2, EIF4G3, EIF5A, EIF5AL1, EIF5B, EIPR1, ELAVL1, ELF3, ELK3, ELL2, ELOA, ELOVL1, EMC10, ENC1, ENSA, EOGT, EPAS1, EPB41L1, EPN1,
EPS8L2, ERF, ERG, ERGIC1, ERI3, ERN1, ERO1A, ESAM, ESRP2, ESS2, ESYT1, ETS1, EXOC7, EXOC8, EXTL3, EYA3, F11R, F2R, FAAP100, FADS2, FAM107B, FAM117A, FAM117B, FAM131A, FAM193B,
FAM219A, FAM222A, FAM222B, FAM234A, FAM53B, FAS, FASN, FBRS, FBXL16, FBXL17, FBXL18, FBXL19, FBXL20, FBXO10, FBXO17, FBXO34, FBXO41, FBXO46, FBXW2, FDX2, FEM1A, FGFR1, FGFR3, FGFR4, FGFRL1,
FHL3, FIGN, FIGNL2, FKBP15, FKBP4, FKBP8, FKBP9, FKRP, FLOT2, FLRT2, FLT1, FN1, FNBP1, FNBP1L, FNDC3B, FNIP1, FNIP2, FOLR1, FOSL1, FOSL2, FOXJ2, FOXK1, FOXK2, FOXN3, FOXO3,
FOXP4, FOXRED2, FRMD4B, FRY, FSCN1, FSTL1, FSTL3, FTSJ3, FURIN, FYCO1, FYN, FYTTD1, FZD7, FZD8, FZR1, G3BP1, G3BP2, GALNT2, GAN, GANAB, GAPDH, GARS1, GAS2L1, GATA2, GATA4,
GATAD2B, GATD1, GDAP2, GDF11, GDI1, GET3, GFOD1, GGT7, GIGYF1, GINS3, GIPC1, GIT1, GLB1, GLG1, GLIPR2, GLP2R, GLUL, GLYR1, GMEB2, GNA12, GNAZ, GNB1, GNB2, GNG12, GNG13,
GNL3L, GOLGA2, GOLGA3, GOPC, GPR107, GPR137C, GPR153, GPR157, GPS1, GPS2, GPSM1, GPX1, GPX4, GRAMD1A, GRAMD1B, GRB10, GRB2, GRK2, GRK3, GRN, GSK3B, GTPBP2, GUCD1, GYS1, H1-0,
H4C16, H6PD, HAS3, HAUS5, HCCS, HCFC1, HDGF, HDGFL3, HEATR1, HEG1, HEPACAM, HGSNAT, HIC2, HIP1R, HIPK2, HK1, HM13, HMBOX1, HMG20A, HMG20B, HMGA1, HMGA2, HMGN2, HMGXB4, HNF4G,
HNRNPA0, HNRNPUL1, HOXA4, HOXB13, HOXB9, HOXC11, HOXC4, HPCAL1, HPS4, HSBP1, HSF1, HSP90AA1, HSPB6, HSPB7, HSPB8, HSPG2, HUWE1, HYCC1, HYCC2, HYOU1, ICAM1, ICMT, ID3, IDH3B, IDS,
IER5, IFFO2, IFITM2, IFNAR1, IFNAR2, IGDCC3, IGF2, IGF2BP1, IGF2R, IGFBP3, IGFBP4, IGFBP5, IGSF8, IKBKB, IL2RG, IL6R, ILF3, ILRUN, IMP3, IMPDH1, INCENP, ING5, INO80, INO80D, INPP5A,
INPP5B, INPP5D, INPP5F, INPPL1, INS-IGF2, INTS2, IP6K2, IPCEF1, IPO9, IQCK, IQSEC2, IRF3, IRF4, IRF5, IRS4, ISG20L2, IST1, ISY1-RAB43, ITGA10, ITGA2, ITGA3, ITGA5, ITGA6, ITM2B, ITPKB,
ITPRIP, ITPRIPL2, JADE2, JCAD, JDP2, JMJD8, JRK, JUN, KCNC4, KCND3, KCNJ11, KCNK5, KCNN3, KCNN4, KCTD10, KCTD12, KCTD15, KDELR1, KDM2A, KDM4B, KDM5B, KDM5C, KDM6B, KEAP1, KHDRBS1,
KIAA0040, KIAA0319L, KIAA0930, KIAA1958, KIF18B, KIF1B, KIFBP, KIT, KLC2, KLF10, KLF3, KLF7, KLHL18, KLHL21, KMT2A, KMT2B, KMT2D, KMT5A, KPNA1, KPNA6, KPNB1, KRAS, KSR2, L1CAM, LAMB2,
LAMC1, LAMTOR1, LANCL1, LAPTM4B, LARP1, LARP4, LARP6, LASP1, LATS1, LDLRAD4, LDOC1, LEPROT, LEPROTL1, LGALS3BP, LHPP, LIMD2, LIMS2, LIN54, LIPT2, LIX1L, LLPH, LMNA, LMX1B, LONRF3, LOXL2,
LRATD2, LRBA, LRCH4, LRP10, LRRC20, LRRC32, LRRC45, LRRC8A, LRSAM1, LSG1, LSM11, LSM12, LTO1, LUZP1, LY6E, LYPD3, LYPLA2, LYSMD1, LZTS2, LZTS3, M6PR, MADD, MAF, MAF1, MAFF,
MAFG, MAFK, MAGOHB, MAN1A1, MAP1A, MAP1LC3B, MAP2K3, MAP2K7, MAP3K11, MAP3K12, MAP3K4, MAP3K9, MAP4, MAP4K4, MAPK1, MAPK1IP1L, MAPK3, MAPKAP1, MAPKAPK2, MAPKAPK3, MAPRE2, MARCHF9, MARCKS, MARCKSL1, MARK3,
MAST3, MAT2A, MATCAP2, MAU2, MAVS, MAZ, MBD2, MBD6, MC1R, MCCC2, MCFD2, MCL1, MCM5, MCRIP1, MDM4, MEAK7, MECP2, MED1, MED15, MED29, MEF2A, MEF2D, MEIS1, MESD, MEST,
MET, METTL16, MEX3A, MFAP3, MFN1, MFN2, MFRP, MFSD12, MGAT4A, MGAT4B, MGAT5, MID1IP1, MIDEAS, MIDN, MIEF1, MIEF2, MIER2, MIER3, MINK1, MKNK2, MLEC, MLF2, MLLT10, MLX, MLXIP,
MMRN1, MN1, MNT, MOB3A, MOB3B, MOCS2, MON1B, MOSMO, MPC1, MPDU1, MPDZ, MPRIP, MPV17, MPZL1, MRGBP, MRPL43, MRPL49, MRPL54, MRPS18A, MRPS34, MRPS35, MRS2, MRTFA, MRTO4, MSANTD4,
MSI1, MSI2, MSN, MTA1, MTAP, MTCH1, MTERF4, MTG1, MTURN, MUC3A, MUL1, MVD, MXD1, MXD4, MXRA7, MYH10, MYH9, MYL12B, MYLK, MYO18A, MYO9A, MYO9B, MYPOP, MYRF, MYT1L,
N4BP2L2, NAA15, NAA50, NAA60, NABP1, NACC1, NACC2, NAGA, NALF2, NAPA, NAPB, NARS1, NAV1, NAV2, NCAPH2, NCK2, NCKIPSD, NCOR1, NCOR2, NDEL1, NDRG4, NDST1, NDUFA11, NDUFA13, NDUFB10,
NDUFB11, NECTIN1, NECTIN2, NF2, NFE2L1, NFIB, NFIC, NFIX, NFKB2, NFKBID, NHERF1, NHSL3, NID1, NIPA1, NIPA2, NIPAL2, NIPSNAP2, NISCH, NKAIN1, NKD1, NKIRAS2, NLE1, NME4, NMRK2, NMT1,
NOC2L, NOD2, NOL4L, NOP9, NOTCH2, NOTCH3, NOVA2, NPDC1, NPLOC4, NPTX1, NPTXR, NR1D1, NR4A1, NRGN, NRXN2, NSD1, NSD2, NT5C3A, NTSR1, NUAK2, NUCB1, NUDCD3, NUDT21, NUFIP2, NUMBL,
NUP153, NUP188, NUP50, NUSAP1, OAF, OAZ2, OCRL, OGDH, OGG1, ONECUT2, ONECUT3, OPA3, OSBP2, OSGIN2, OTUB1, OTUD5, P2RY1, P3H4, P4HB, PABPN1, PACS1, PACSIN1, PADI2, PAFAH1B2, PAG1,
PAIP2B, PAK4, PAK6, PANK2, PAPOLG, PAQR4, PAQR6, PATL1, PCBD1, PCDH1, PCDHGA1, PCDHGA10, PCDHGA11, PCDHGA12, PCDHGA2, PCDHGA3, PCDHGA4, PCDHGA5, PCDHGA6, PCDHGA7, PCDHGA8, PCDHGA9, PCDHGB1, PCDHGB2, PCDHGB3,
PCDHGB4, PCDHGB5, PCDHGB6, PCDHGB7, PCDHGC3, PCDHGC4, PCDHGC5, PCGF2, PCGF3, PDCL, PDE4B, PDE4D, PDGFB, PDGFRA, PDHB, PDIA6, PDLIM1, PDLIM5, PDPN, PDS5A, PDXK, PDXP, PEA15, PEAK1, PEAR1,
PEDS1-UBE2V1, PEG10, PFKFB2, PFKP, PFN1, PGAP2, PGP, PHACTR2, PHACTR4, PHAF1, PHB1, PHB2, PHC2, PHETA1, PHF12, PHF23, PHF8, PHLDA1, PHLDA3, PHYHIP, PI4KB, PIAS1, PIEZO1, PIGY, PIK3C2A,
PIK3C2B, PIK3R1, PIK3R2, PIN1, PIP4K2A, PIP4P1, PIP5K1C, PITPNA, PITPNB, PITPNM2, PITX1, PKD1, PKDCC, PKM, PKNOX1, PLAGL2, PLAT, PLAU, PLD3, PLEC, PLEKHA6, PLEKHB2, PLEKHH1, PLEKHO2, PLK1,
PLOD1, PLOD3, PLP2, PLPP1, PLPPR2, PLPPR4, PLXNA1, PLXNA2, PLXNA3, PLXNB2, PML, PNKD, PNMA6A, PNPLA3, POGK, POGZ, POLR1A, POLR2L, POLR3A, POM121, POMT2, POU2F1, POU6F1, PPARD, PPAT,
PPDPF, PPM1D, PPM1F, PPP1R16B, PPP1R26, PPP1R9B, PPP2R2D, PPP5C, PPP6C, PPP6R1, PPT1, PRAF2, PRC1, PRCC, PRDM1, PRDX2, PREB, PREP, PREX1, PRKACA, PRKCSH, PROSER3, PRP4K, PRPF38B, PRR12,
PRR13, PRRC2C, PRSS8, PSAP, PSKH1, PSMD11, PSME3, PSMF1, PTBP1, PTBP3, PTGFRN, PTK2B, PTK7, PTOV1, PTPN1, PTPN11, PTPN21, PTPN23, PTPN4, PTPRA, PTTG1IP, PUM1, PURA, PVR, PXDC1,
PXN, PYGO2, PYURF, QKI, QSOX1, QSOX2, R3HDM4, RAB11B, RAB13, RAB1B, RAB3A, RAB3B, RAB43, RAB4A, RAB6B, RAB7A, RAB8A, RABAC1, RABGAP1, RABL6, RAC2, RAD1, RAD9A, RAF1, RALGAPB,
RANBP3, RANBP9, RANGAP1, RAPGEF1, RAPGEF6, RARA, RASAL2, RASL10B, RASSF3, RAVER1, RBFOX2, RBM47, RBPJ, RBPMS2, RC3H1, RCE1, RDH11, REEP1, REEP4, REEP5, REEP6, RELA, RER1, RERE, REXO1,
RFT1, RFWD3, RFX1, RGL1, RGMB, RGP1, RGS7BP, RHBDD2, RHBDF2, RHOB, RHOF, RHPN1, RICTOR, RIGI, RIMOC1, RIMS3, RIPOR1, RIT1, RNF11, RNF141, RNF144A, RNF166, RNF167, RNF2, RNF220,
RNF38, RNF40, RNF44, RNPEP, RNPEPL1, RNPS1, ROGDI, RORC, RPL28, RPL29, RPRD1B, RPRD2, RPS11, RPS23, RPS3, RPS6KA3, RPS6KA4, RPUSD1, RRAS, RREB1, RRP7A, RSBN1, RSRC2, RTF1, RTL6,
RTL8C, RTN3, RTN4, RUSC1, RUVBL1, RYR2, S100A1, S100A10, S100A11, SACK1H, SAE1, SALL1, SAMD1, SAMD4B, SAR1A, SASS6, SCAF1, SCAF8, SCAMP4, SCARA3, SCARB1, SCD, SCRIB, SCRN1, SDC1,
SDC3, SDF4, SDHAF2, SEC13, SEC22A, SEC24C, SEC61A1, SEC61A2, SEH1L, SEL1L, SELENON, SELENOT, SEMA3B, SEMA4C, SEMA6A, SENP2, SEPTIN10, SEPTIN3, SEPTIN6, SEPTIN9, SERINC2, SERPINB9, SERTAD2, SERTAD3, SERTAD4,
SESN1, SESN2, SETD1B, SETD2, SETD5, SETD7, SF3A1, SF3A3, SF3B3, SF3B4, SFN, SFXN2, SFXN3, SH2B3, SH2D3C, SH3BP5L, SH3GL1, SH3GLB2, SH3KBP1, SH3PXD2A, SH3RF1, SHANK2, SHC1, SHMT1, SHOC2,
SIGMAR1, SIK2, SIK3, SIN3B, SIRPA, SIX5, SKI, SLC12A7, SLC12A9, SLC16A7, SLC19A1, SLC1A4, SLC1A5, SLC22A17, SLC23A2, SLC25A10, SLC25A23, SLC25A25, SLC25A32, SLC25A4, SLC27A4, SLC29A4, SLC2A1, SLC2A4RG, SLC35A4,
SLC35D1, SLC35E2B, SLC35F6, SLC36A1, SLC38A1, SLC38A12, SLC38A2, SLC38A7, SLC39A13, SLC43A2, SLC48A1, SLC5A3, SLC68A1, SLC6A6, SLC7A1, SLC7A11, SLC7A5, SLC7A6, SLC8A2, SLC9A1, SMAD3, SMAD6, SMARCC1, SMARCC2, SMC1A,
SMG1, SMG5, SMOX, SMPD4, SMURF1, SMYD5, SNAI1, SNAP29, SNCA, SNCB, SNCG, SNED1, SNRNP70, SNW1, SNX1, SNX17, SNX30, SNX33, SNX9, SOBP, SORBS3, SORCS2, SORD, SOWAHA, SOX11,
SOX12, SOX4, SP1, SP2, SPATA2, SPATA2L, SPECC1L, SPECC1L-ADORA2A, SPG21, SPHK1, SPIN1, SPIN4, SPINDOC, SPINT1, SPRY4, SPRYD3, SPRYD4, SPSB4, SRCAP, SRF, SRGAP2, SRP14, SRPRA, SRRM2, SRSF5,
SSBP3, SSBP4, SSRP1, SSU72, ST13, ST3GAL4, ST6GALNAC6, STARD3, STARD4, STAT6, STAU1, STC1, STEAP3, STIM1, STK35, STK4, STK40, STMN2, STMN3, STRIP1, STRN4, STX1A, STX1B, STX6, SUFU,
SUN2, SUPT5H, SURF4, SURF6, SUSD6, SUV39H1, SV2A, SYN1, SYNPO2L, SYNRG, SYP, SYT1, SYT7, SZRD1, TAB1, TAB2, TAF10, TAOK2, TAOK3, TBC1D10B, TBC1D20, TBC1D22A, TBC1D24, TBC1D5, TBL3,
TBR1, TCF7L2, TCOF1, TEAD1, TEAD3, TECPR2, TET3, TEX261, TGFB1, TGFBR2, TGFBR3, TGFBRAP1, TGIF2, TGM2, THBD, THBS1, THRAP3, THRB, THSD4, THY1, TICAM2, TIE1, TIMM10, TIMM13, TIMP2,
TIMP3, TINAGL1, TJAP1, TK1, TK2, TLE3, TLE5, TLN1, TM4SF1, TM9SF3, TM9SF4, TMED4, TMED7-TICAM2, TMEM106C, TMEM109, TMEM131, TMEM132A, TMEM143, TMEM184B, TMEM184C, TMEM201, TMEM25, TMEM250, TMEM259, TMEM268,
TMEM35A, TMEM43, TMEM50A, TMEM69, TMEM80, TMX2, TNFAIP1, TNFAIP8, TNFRSF10C, TNFRSF10D, TNFRSF12A, TNFRSF1A, TNFRSF8, TNKS, TNRC6A, TNRC6B, TNS1, TNS3, TOB2, TOM1L2, TOMM34, TONSL, TOR2A, TP53, TP53I11,
TP53INP1, TP53INP2, TPD52L2, TPM2, TPM4, TPP1, TRAM2, TRAP1, TRAPPC1, TRIM14, TRIM25, TRIM28, TRIM3, TRIM33, TRIM4, TRIM41, TRIM46, TRIM54, TRIM8, TRIO, TRIOBP, TRIQK, TRMT2B, TRUB1, TSC1,
TSC22D4, TSKU, TSN, TSPAN13, TSPAN14, TSPAN9, TSPO, TSPYL2, TSR2, TSR3, TTC28, TTC3, TTL, TTYH3, TUBB3, TUBB4A, TULP3, TWIST2, TXLNA, TXNIP, TXNRD1, TYK2, U2AF2, UBALD2, UBAP2L,
UBE2G2, UBE2M, UBE2O, UBE2R2, UBE2V1, UBE2Z, UBIAD1, UBL5, UBLCP1, UBP1, UBQLN2, UBR7, UBTD2, UBTF, UBXN7, UGGT1, ULK1, UPF2, UQCRC1, URGCP, URM1, USF1, USP24, USP54, USP6NL,
USP9X, UTP25, VAC14, VAMP2, VANGL1, VANGL2, VAPB, VASH2, VAT1, VAV2, VDAC3, VMA21, VPS13B, VPS18, VPS26B, WBP1L, WDFY3, WDR1, WDR48, WDTC1, WFS1, WIPF2, WNK2, WNT5B, WSB1,
XPC, XPO5, YIPF3, YKT6, YPEL2, YPEL3, YWHAE, YWHAZ, YY1, Z83844.2, ZBED3, ZBTB10, ZBTB18, ZBTB2, ZBTB34, ZBTB38, ZBTB39, ZBTB4, ZBTB40, ZBTB47, ZBTB7A, ZBTB7B, ZC3H12C, ZC3H4, ZC3H7B,
ZC3HAV1, ZCCHC24, ZDHHC1, ZDHHC2, ZDHHC8, ZDHHC9, ZEB1, ZER1, ZFHX3, ZFP36, ZFP36L1, ZFP36L2, ZIC2, ZMAT3, ZMIZ1, ZMYM4, ZMYND8, ZNF106, ZNF138, ZNF142, ZNF236, ZNF24, ZNF276, ZNF324, ZNF346,
ZNF362, ZNF385A, ZNF41, ZNF417, ZNF43, ZNF431, ZNF500, ZNF503, ZNF512B, ZNF574, ZNF585A, ZNF592, ZNF605, ZNF609, ZNF618, ZNF629, ZNF644, ZNF703, ZNF737, ZNF740, ZNF763, ZNF783, ZNF831, ZNF91, ZSWIM4,
ZXDC, ZYX
